Gene list: Increased Fat Cell Size MP:0006094
Species: Mus musculus
Database: Enrichr library MGI Mammalian Phenotype Level 4 2024
Set type: genes associated with a phenotype
Resource: http://www.informatics.jax.org/

Genes (40):
Agtrap Alkbh7 Alms1 Ank2 Ankrd26 Aqp7 Bbs2 Brd2 Cideb Clock Csf2 Ctf1 Cxcl14 Cyp19a1 Dlk1 Fen1 Hrh1 Il11 Kdm3a Ksr1 Lcn2 Lep Lipe Lztfl1 Mmp19
Ncoa3 Nmu Pik3c2g Pik3ca Plscr1 Pomc Pparg Prox1 Ptpn11 Ralgapa1 Serpina12 Slc2a4 Sorbs1 Wdtc1 ZNF251
